FOXR1 (forkhead box R1)
Homo sapiens, ChEA3, Enrichr query co-occurrence library

Content: the 300 genes that most often appear with the factor in gene lists submitted for enrichment analysis

Co-occurring genes (293):
PRXL2A, VSIG2, CXCR5, UPK2, NR5A2, PHLDB1, H2AX, FOS, BCL9L, TREH, DDR2, IL2RA, IRF8, CBX7, DDX6, C2CD2L, OSER1, HMBS, RPS25, CENATAC, NRXN2, CDH15, PLB1, TRPM2, ITPKA,
HYOU1, HHEX, GIPC2, PDGFB, ICAM1, EGR2, SYNGR1, AP1M2, CCL2, SLC9A3, FZR1, KCNH4, FOSL2, HIF3A, DPAGT1, CAMTA1, LITAF, MACROD1, ARHGAP30, PHGDH, INPP5D, KCNQ2, THEM5, ERRFI1, CARD11,
SLC10A4, STAT4, BOLL, AMZ1, NANOS2, SOCS1, HORMAD2, PFKFB3, NEXN, POLR1G, VPS11, TRAPPC4, AHRR, SH2D4B, DNPEP, TNFRSF9, PER3, IL12RB2, FIGNL1, ASZ1, EIF3G, DDC, FOXO1, DNMT1, AIRE,
S1PR5, SLC37A4, IKZF1, IL6ST, SMAD7, RMI2, ADAD1, GNA12, TRIB1, WNT4, MRPL4, ICAM4, IRF5, SLC7A6, CCDC88B, TSTD1, EXD1, PTPN22, TYK2, DNMT3L, NFIL3, RORC, BCL2L15, SLC44A2, PRDM1,
VWC2, DOCK9, TUFT1, OIP5, LTK, HIPK1, S100A10, HMGCS2, BACH2, ZMIZ1, PRKCB, MOGAT3, TPPP, STAT1, SLC11A1, NECTIN4, ITGAL, PSMB9, S100A11, CXCL3, BLM, ASIC2, WSB1, CEP72, SRCAP,
MYO1B, ADAM30, PLAU, CLEC16A, MAP3K8, FERMT3, HSD17B14, SPRED2, NOTCH2, NSD1, HNF4A, PF4, CXCL1, COX4I1, NXPE4, PTGER4, ATF4, CXCL8, CEBPB, OLFML3, TXK, CXCL5, SULT2B1, ZGLP1, LIF,
FADS1, CATSPERZ, STMN3, MXD3, USF1, TNC, MIER1, TULP2, SMPD3, VCL, KCNK4, CACNA1S, NFKB1, PDE4A, NNMT, PSMB8, NGEF, RBM17, NUSAP1, REG4, MANBA, EPHA8, CREB5, B3GNT2, STAT5A,
JDP2, AUH, TPD52L2, IQGAP1, S1PR2, IPMK, CPEB4, CCL8, ZPBP2, ANKRD55, CD6, CCDC86, LFNG, CHAMP1, INO80, SLC39A8, FUBP1, LGALS9, CNNM1, ESRRA, IGFL2, PLCL1, GPR25, DNMT3B, FURIN,
NUPR1, ATG4D, IHO1, SLC39A11, PFN3, TMEM171, CACNA1I, ANKRD33B, RSL1D1, STIP1, PPP1R15A, PTPN1, ZAR1, CXCL2, CCDC8, PLK1, ZFP90, GDI2, RPS6KA2, SLC22A12, SLC15A3, TMEM132A, RIIAD1, MRPL9, IL15RA,
KRI1, EPRS1, LMNA, MYL11, EMC8, CDKN2D, PDLIM7, DBN1, TSPAN14, SPRY4, GLYAT, TFAM, DCLRE1B, CDC37, CCL7, TMEM50B, SEC14L2, FLRT1, MS4A15, GOLT1A, ITLN1, HCK, ZBTB46, PEDS1, CELF3,
TNFSF8, PPBP, MAT1A, GPR18, ZP1, GPR183, STAT3, CD244, PLCH2, SLAIN2, ERN2, ZPBP, CABP7, FOXD1, PSMG1, TNP2, CD5, RNF7, KIF21B, PTK6, OAZ3, RIPK2, FRYL, ICAM5, PPAN,
KEAP1, NSG2, NCOA1, CCR6, SEC14L3, BTNL2, SLAMF7, PROCR, ATP6V1G1, SERBP1, MST1R, RAB24, TXNDC11, MS4A10, NCOA3, CCM2, CCL11, GRB7
